branchiooculofacial syndrome
Xenopus tropicalis, Alliance of Genome Resources disease annotations

A syndrome that is characterized by low birth weight and growth retardation, bilateral branchial clefts.

Identifier: DOID:0050691
Synonyms: BOFS; BOF syndrome; branchial clefts with characteristic facies, growth retardation, imperforate nasolacrimal duct, and premature aging; branchio oculo facial syndrome; hemangiomatous branchial clefts lip pseudocleft syndrome; lip pseudocleft hemangiomatous branchial cyst syndrome
Parent terms: is a autosomal dominant disease; is a syndrome; is a Multiple Abnormalities
Evidence codes: IEA electronic annotation

Associated genes (1):
- tfap2a (transcription factor AP-2 alpha): implicated via orthology, IEA based on TFAP2A (Hsa)
